Organism: Homo sapiens
Source: Enrichr library DisGeNET
Set type: genes associated with a disease
Resource: https://www.disgenet.org

Genes (645):
DELEC1, SEPTIN2, SEPTIN9, ABCA4, ABCB1, ABCB4, ABCB6, ABCC3, ABCG2, ACHE, ACYP2, AD5, ADAM17, ADAM23, ADAMTS13, ADAMTS8, ADAR, ADARB1, ADARB2, ADCYAP1, ADCYAP1R1, ADGRB1, ADGRB2, ADGRB3, ADGRE5,
ADI1, ADM, AHR, AKT1, ALAD, ALB, ALCAM, ALK, ALKBH3, ALOX5, AMBP, AMOT, ANGPT1, ANOS1, ANXA2, ANXA7, APAF1, APC, APLN, APLNR, APOE, AQP4, AQP9, ARHGAP24, ARL4D,
ARR3, ATM, ATN1, ATXN1, AURKA, AXL, B3GALNT1, BCAS3, BCL2, BCL6, BDNF, BMAL1, BMI1, BMP4, BRAF, BRCA1, BSG, BST2, BUB1B, C20orf181, CA9, CABYR, CACNA2D2, CASP3, CASP8,
CASR, CAT, CAV1, CCK, CCL14, CCL2, CCL3, CCL5, CCN1, CCNB1, CCND1, CCND2, CCNO, CD24, CD248, CD40LG, CD44, CD46, CD70, CD80, CD99, CDC20, CDH1, CDH11, CDK2,
CDK4, CDKN1A, CDKN1B, CDKN2A, CDKN2B, CHI3L1, CHPT1, CLU, CNBP, COL18A1, CORO1C, CRYAB, CSF2, CSNK2A2, CST3, CST6, CSTA, CTNNB1, CTSB, CTSL, CXADR, CXADRP1, CXCL12, CXCL8, CXCR4,
CYGB, CYP1A1, CYP2A7, CYP2B6, CYP2C9, CYP2D6, DAG1, DAPK1, DCC, DCN, DCTN6, DCX, DDR1, DEPDC1, DHDDS, DHFR, DIAPH2, DIO2, DKK1, DLK1, DLL1, DMBT1, DMD, DNAJC15, DNM1L,
DNMT3B, DTX2, DUSP2, E2F1, EBF3, EFEMP1, EGF, EGFR, EGR1, EIF3A, EMD, EML4, ENC1, EPAS1, EPB41L3, EPHA2, EPHB2, EPHX1, EPO, EPOR, ERBB2, ERBB3, ERBB4, ERCC1, ERCC2,
ERCC5, ESR1, ESRG, ETS1, EZH2, FABP3, FADD, FAS, FASLG, FASN, FGF5, FGF9, FGFR1, FHIT, FJX1, FLT1, FLT3, FLT3LG, FN1, FOXM1, FOXO1, FOXP3, FUT4, FXN, G6PC1,
GAL, GAPDH, GATA4, GDF15, GDNF, GFAP, GFM1, GFPT1, GFRA1, GHSR, GJA1, GLB1, GLG1, GLI1, GLS, GNA12, GNE, GNL3, GORASP1, GPNMB, GPR34, GSTK1, GSTM1, GSTP1, GSTT1,
H3-3A, HES5, HFE, HGF, HIF1A, HLA-A, HLA-G, HMGA2, HMGB1, HNRNPA1, HNRNPA1P10, HNRNPA2B1, HOXD9, HPGDS, HPSE, HRAS, HRG, HSD17B6, HSPA4, HSPBP1, ICAM1, ID4, IDH1, IDH2, IFI27,
IFNA2, IFNB1, IFNG, IFT25, IGF2, IGF2BP1, IGF2R, IGFBP2, IL10, IL12A, IL12B, IL13, IL13RA2, IL18, IL1B, IL1RAPL1, IL2, IL24, IL2RG, IL4, IL6, IL6ST, ILK, ING1, ING4,
IQGAP1, IQGAP2, IRF7, ITGAE, ITGAM, ITGB2, JAG1, JAK2, KCNA10, KCNA3, KDM6B, KDR, KIF11, KIT, KLF6, KLK3, KNG1, KRAS, KRT20, KRT5, L1CAM, L1TD1, L2HGDH, L3MBTL1, L3MBTL2,
LAMA4, LAMB1, LAMB2, LAMC1, LBR, LDHA, LEP, LGALS1, LGALS3, LGI1, LIAT1, LIF, LIG4, LIN28A, LINC01194, LMNA, LRIG2, LRPPRC, LRRC4, LYVE1, MAGED1, MAP3K10, MAP3K8, MAPK1, MAPK8,
MAPK8IP3, MAPK9, MAPT, MARK4, MATK, MATN1, MCL1, MCM3, MDK, MDM2, MELK, MERTK, MET, MGMT, MIB1, MIF, MIR134, MIR137, MIR145, MIR155, MIR17HG, MIR205, MIR21, MIR296, MIR326,
MIR34A, MIR520G, MIR92B, MKI67, MLH1, MLLT10, MMP14, MMP2, MMP24, MMP25, MMP9, MNAT1, MPST, MRC1, MRPL28, MSC, MSH2, MSH6, MSI1, MSTO1, MTA2, MTDH, MTHFR, MTOR, MVP,
MXD3, MXD4, MXI1, MYC, MYCN, MYL2, NAP1L1, NAT2, NCAM1, NDRG1, NES, NET1, NF1, NF2, NFE2L2, NFKB1, NFKBIA, NGB, NGF, NIN, NOP53, NOS2, NOTCH1, NOTCH2, NPY,
NQO1, NR1I3, NR2E1, NR4A1, NRARP, NRAS, NRP1, NT5C2, NT5C3A, NTF3, NTRK1, NTRK2, NTRK3, NXT1, OLIG1, OLIG2, ONECUT2, OPCML, OPTN, OSM, P2RX1, P2RX2, P2RX3, P2RX4, P2RX5,
P2RX6, P2RX7, P2RY1, P2RY2, P3H2, PA2G4, PAEP, PAM, PARP1, PAX5, PCNA, PDE4A, PDGFB, PDGFD, PDGFRA, PDGFRB, PDIK1L, PDPN, PEA15, PECAM1, PGR, PHF5A, PHGDH, PHLDA2, PIAS3,
PIK3CA, PIK3CB, PIK3CD, PIK3CG, PIK3R1, PINK1, PKM, PLAU, PLG, PLVAP, PLXND1, PMEL, PMS2, POLE, PON1, PPARG, PPP1R2C, PRB2, PRKAR1A, PRKDC, PRKG2, PROM1, PRPF38B, PSD4, PSEN1,
PSMD9, PSMG1, PTBP1, PTBP2, PTCH1, PTEN, PTGDS, PTN, PTPN11, PTPRT, QPCT, RAC1, RAC3, RAD51, RAF1, RASSF1, RASSF7, RB1, RB1CC1, RBBP7, RBP3, RELA, REST, RET, RHO,
RMC1, RNASE3, RPL35A, RTEL1, RTRAF, S100A4, S100B, SAI1, SAT1, SEL1L, SELL, SEMA3F, SERPINE1, SERPINI1, SESN2, SHH, SIM2, SIRPA, SIRT1, SLC12A2, SLC12A5, SLC12A9, SLC2A1, SLC2A14, SLC2A3,
SLC37A4, SLC6A2, SLC6A5, SLCO6A1, SLIT2, SMAD3, SMARCB1, SMO, SMUG1, SNCA, SOAT1, SOCS3, SOD2, SOD3, SOX10, SOX2, SOX4, SOX9, SP100, SPARC, SPG7, SPMAP2, SPOCK1, SPP1, SRC,
SST, SSX4, STAT1, STAT3, STAT5A, STAT5B, STK11, STS, SUB1, SUFU, SUGP1, SULT1A1, SULT1E1, SUMO1, SUZ12, SYT1, TAM, TAT, TBC1D8, TBC1D9, TCF4, TCF7L2, TCHP, TDO2, TEAD4,
TEK, TERF1, TERT, TF, TFPI, TFPI2, TFRC, TGFA, TGFBR2, TGM2, TICAM2, TIMP1, TIMP2, TK1, TLR2, TLR9, TM7SF2, TMED7, TMED7-TICAM2, TMEFF1, TNC, TNF, TNFRSF10B, TNFRSF6B, TNFSF10,
TP53, TP73, TPMT, TRBV20OR9-2, TRIM13, TRIM28, TRIM3, TRIP10, TRRAP, TSC1, TSC2, TSC22D1, TSPAN1, TSPO, TTYH1, TXNIP, TXNRD1, TYMS, TYR, TYRP1, URI1, VAV3, VCAN, VEGFA, VIM,
VIP, WAS, WDR20, WIF1, WNK1, WNK2, WNT10A, WNT2B, WNT5A, XRCC1, XRCC3, YAP1, ZBTB18, ZEB1, ZHX2, ZIC1, ZNF207, ZNF513, ZNF521, ZNRD2

Gene set: Brain Neoplasms
